Organism: Homo sapiens
Source: Rat Genome Database disease ontology annotations
Evidence codes: IAGP association of genotype and phenotype

Genes annotated directly (1):
- NBEA (neurobeachin): IAGP from ClinVar; IAGP from OMIM; IAGP from ClinVar PMID:12746398; 2 more

Disease: NEURODEVELOPMENTAL DISORDER WITH OR WITHOUT EARLY-ONSET GENERALIZED EPILEPSY
A disease characterized by global developmental delay apparent from infancy or early childhood. Affected individuals have variably impaired intellectual development, speech delay, and behavioral abnormalities. Brain imaging is essentially normal and there are no significant accompanying neurologic or systemic abnormalities.
Identifier: DOID:9004635
Synonyms: NBEA-RELATED COMPLEX NEURODEVELOPMENTAL DISORDER; NEDEGE
Parent terms: is a epilepsy; is a Neurodevelopmental Disorders
